GO term: classical Lewy body
Species: Gallus gallus
Database: Gene Ontology annotations
Description: Cytoplasmic inclusion, 5 to 15 micrometers in diameter, with a dense core surrounded by a halo of 10 to 20 nm wide radially oriented alpha-synuclein fibrils.
Identifier: GO:0097414
Parent terms: is a Lewy body
Aspect: cellular component
Evidence codes: IEA electronic annotation

Genes annotated directly (1):
- FBXO7 (F-box protein 7): located in, IEA
